Organism: Drosophila melanogaster
Source: Alliance of Genome Resources disease annotations
Evidence codes: IEA electronic annotation

Associated genes (1):
- Pex3 (Peroxin 3): implicated via orthology, IEA based on PEX3 (Hsa)

Disease: peroxisome biogenesis disorder 10B
A peroxisomal biogenesis disorder that is characterized by the overlapping phenotypes of neonatal adrenoleukodystrophy and infantile Refsum disease and that has material basis in compound heterozygous mutation in the PEX3 gene on chromosome 6q24.
Identifier: DOID:0081440
Synonyms: PBD10B
Parent terms: is a autosomal recessive disease; is a peroxisomal biogenesis disorder
